abnormal epidermis stratum granulosum morphology
Mus musculus (genes given as human orthologs), Harmonizome dataset MPO Gene-Phenotype Associations

any structural anomaly of the layer of flattened cells containing basophilic granules of keratohyalin and lying just above the stratum spinosum (spiny layer) of the epidermis (Mammalian Phenotype Ontology, MP_0001239)

Link: http://www.informatics.jax.org/searches/Phat.cgi?id=MP:0001239
Set type: phenotype
Association: gene-phenotype associations from phenotyping studies of knockout mice
Measurement: association by various assays depending on phenotype

Genes (48):
ABCA12, AHR, ALOX12B, B4GALT1, BCL11B, CD44, CDSN, CERS3, CHUK, CRH, CTSV, CYP26B1, CYP7A1, DGAT2, DKC1, DSG3, EGFR, ELOVL1, ELOVL3, ERCC2, FGFR2, FLG, FOXN1, GAB1, GJA1,
GRHL3, HR, IRF6, JUP, KLF4, KRT10, KRT9, LBR, LMNA, NFKBIA, PPARA, RARG, SAV1, SFN, SGPP1, SHARPIN, SLC27A4, SLC30A4, SPINK5, ST14, TP63, TTC7A, VDR
